# THSD7B

Organism: Homo sapiens
Source: miEAA, NPInter mature

microRNAs (3):
- hsa-miR-302c-3p
- hsa-miR-578
- hsa-miR-942-5p
